# submandibular gland

Organism: Mus musculus
Source: TISSUES (Jensen lab), knowledge channel; confidence from 1 to 5
Aspect: BrendaTissueOBO

One of the three chief, paired salivary glands, predominantly serous, lying partly above and partly below the posterior half of the base of the mandible.

Genes annotated directly: confidence 4, UniProtKB-RC (11):
Klk1b3 Tmem209 St6galnac1 Ngf Timm8a1 Klk1 Snx30 Crisp3 Crisp1 Pip Klk1b22

Identifier: BTO:0001316
Parent terms: is a salivary gland
